Multiple Acyl Coenzyme A Dehydrogenase Deficiency
Homo sapiens, DisGeNET, all sources

UMLS: C0268596
Class: Disease or Syndrome

Score 0.3 or more (3):
- ETFDH (electron transfer flavoprotein dehydrogenase)
- ETFA (electron transfer flavoprotein subunit alpha)
- ETFB (electron transfer flavoprotein subunit beta)

Score 0.1 to 0.3 (1):
- FLAD1 (flavin adenine dinucleotide synthetase 1)

Score below 0.1, mostly text-mined (35):
MUC1, CPT2, MADD, ACTB, ACVRL1, AMPD1, APRT, SLC25A20, CD34, CPT1A, CPT1B, CSF3, DES, GSR, MFAP1, MT-CYB, RPE65, S100A1, S100B, SLPI, SMN1, SMN2, SOD2, UVRAG, VIM,
TEAD2, TP63, SYNGAP1, OGA, PPARGC1A, CKAP4, SLC52A1, CHPT1, SLC52A3, CHKB-CPT1B
